Organism: Homo sapiens
Source: Enrichr library Rare Diseases AutoRIF ARCHS4 Predictions
Set type: genes associated with a disease
Resource: https://amp.pharm.mssm.edu/geneshot/

Genes (200):
TJP2, APOC3, APOC4-APOC2, TNIP3, RNF19B, FTL, ITIH1, AMBP, HAO2, SLC38A3, FGB, HPX, CYP2C9, CCR5, CPB2, CYP4A11, ABCB11, INHBC, PGLYRP2, PON1, FLVCR2, FGG, IL27, APOA5, IER3,
PLG, SDS, CYP2E1, CCRL2, IL1B, CFHR5, PRODH2, SERPINF2, SPSB1, CCL3L3, CREG1, IRAK2, MST1, CES1, GBP7, PLAUR, FFAR3, ADH1A, SOCS1, OASL, HGD, UGT1A3, PLGLB2, CYP1B1, TFR2,
AGXT, FCAMR, IL15RA, FTCD, ZC3H12A, APOC1, NECTIN2, FCN2, UGT1A4, ACOT12, FGL1, ALDH4A1, HRG, SOCS3, ACSM5, SLC22A7, MTND4P20, ADORA2A, HPD, BAAT, SLC25A47, SERPINA1, HAO1, CYP2D6, C4A,
NEURL3, F12, CFHR4, RAB7B, NR4A3, ORM2, SLAMF7, C4BPA, ORM1, MSC, SAA4, FGA, GPR84, APOH, CFHR3, INSIG1, TMPRSS6, HSD17B6, ABCB4, NIPAL4, UGT2B7, F11, CYP8B1, F9, SLC2A6,
SERPIND1, C8B, CD274, KNG1, CYP2C8, AKR1C4, SLC2A2, PCK2, ITIH3, APOC2, IL1RN, ANGPTL3, C2, GCKR, ALB, DPYS, SERPINA4, BHMT2, EHD1, ATF5, GNMT, MBL2, AMPD3, HPN, ABCG8,
ANG, BHMT, OSGIN1, OTC, NINJ1, SAMSN1, EPOP, MMP19, CCL3, APCS, SIGLEC1, SLCO1B1, TRIP10, GJB1, TNIP1, RP4-608O15.3, C6, AGXT2, PFKFB3, SPHK1, UGT2B4, ARG1, C5, AGT, CYP2B6,
UROC1, CYP4A22, CFH, TRAF1, C3, ABTB2, CFHR2, ADH4, GYS2, TAT, F2, AFM, UGT2B10, ITIH4, PAH, ADH6, C9, TNF, HGFAC, F7, TF, LILRB4, SLAMF1, AOX1, F13B,
PC, CFB, CD40, ICAM1, ACSM2B, SLC22A1, HPR, VTN, RP5-966M1.6, PROC, ACOD1, FMO3, POR, XXBAC-BPG116M5.17, C8A, EPHX1, CFHR1, MAT1A, APOF, DHX58, TDO2, SERPINC1, C3P1, ASGR2, CYP2A6

Set: Yusho Disease
